Organism: Schizosaccharomyces pombe
Source: Gene Ontology annotations
Aspect: biological process
Evidence codes: IBA biological aspect of ancestor; IDA direct assay; IEA electronic annotation; IGI genetic interaction; IMP mutant phenotype

Genes annotated directly (15):
- elg1 (DNA replication factor C complex subunit Elg1): involved in, IDA PMID:10704216
- hrq1 (RecQ type DNA helicase Hrq1): involved in, IMP PMID:22064477
- mgs1 (DNA replication ATPase): involved in, IEA
- pcn1 (DNA polymerase delta processivity factor): involved in, IDA PMID:10704216
- rad2 (FEN-1 endonuclease Rad2): involved in, IDA PMID:10704216; IGI with uve1 PMID:9092661
- rfc1 (DNA replication factor C complex subunit Rfc1): involved in, IDA PMID:10704216; IEA
- rfc2 (DNA replication factor C complex subunit Rfc2): involved in, IDA PMID:10704216; IEA
- rfc3 (DNA replication factor C complex subunit Rfc3): involved in, IDA PMID:10704216; IEA
- rfc4 (DNA replication factor C complex subunit Rfc4): involved in, IDA PMID:10704216; IEA
- rfc5 (DNA replication factor C complex subunit Rfc5): involved in, IDA PMID:10704216; IEA
- rhp14 (DNA repair protein): involved in, IMP PMID:22064477; IBA
- rqh1 (RecQ type DNA helicase Rqh1): involved in, IMP PMID:7623848
- swi10 (DNA repair endonuclease non-catalytic (ERCC1) subunit Swi10): involved in, IBA
- ubc13 (ubiquitin-conjugating enzyme Ubc13): involved in, IMP PMID:22064477
- uve1 (endonuclease Uve1): involved in, IDA PMID:10704216; IMP PMID:14599746; IDA PMID:8614629; IMP PMID:9092661; 1 more

Further genes annotated to more specific terms (4):
cdc1 cdc27 cdc6 cdm1

GO term: UV-damage excision repair
A DNA repair process that is initiated by an endonuclease that introduces a single-strand incision immediately 5' of a UV-induced damage site. UV-damage excision repair acts on both cyclobutane pyrimidine dimers (CPDs) and pyrimidine-pyrimidone 6-4 photoproducts (6-4PPs).
Identifier: GO:0070914
Synonyms: UV-damaged DNA endonuclease-dependent excision repair; UVDE-dependent excision repair; UVER
Parent terms: is a DNA repair; is a cellular response to UV
Child terms with annotated genes: DNA synthesis involved in UV-damage excision repair (4)
